Organism: Drosophila melanogaster
Source: FlyBase phenotype annotations (phenotypic class, or the anatomical structure affected)

Genes whose perturbation gives this phenotype (8):
- PRL-1 (PRL-1 phosphatase): PRL-1<2> (adult stage) PMID:31048465
- DIP-alpha (Dpr-interacting protein alpha): DIP-α<null1> (adult stage) PMID:35385751
- PlexB (Plexin B): PlexB<KG00878> (adult stage) PMID:31564592
- sli (slit): sli<k04807b> (adult stage, ectopic) PMID:31606342
- dpr6 (defective proboscis extension response 6): dpr6<null> (adult stage) PMID:35385751
- cyc (cycle): cyc<01> (adult stage) PMID:39432537
- Dscam1 (Down syndrome cell adhesion molecule 1): Dscam1<05518> (larval stage) PMID:39052321
- dpr10 (defective proboscis extension response 10): dpr10<null> (adult stage) PMID:35385751

Phenotype: neuron projection
